San Miguel sea lion virus 1: curated Gene Ontology annotations
Source: UniProt-GOA
Evidence codes: ISS sequence or structural similarity

host cell endoplasmic reticulum membrane (cellular component, GO:0044167)
- ORF1 (Genome polyprotein): located in, ISS

ribonucleoside triphosphate phosphatase activity (molecular function, GO:0017111)
- ORF1: enables, ISS
